Organism: Sus scrofa
Source: Gene Ontology annotations
Aspect: biological process
Evidence codes: IEA electronic annotation

Genes annotated directly (3):
- SLC25A17 (solute carrier family 25 member 17): involved in, IEA
- SLC25A47 (solute carrier family 25 member 47): involved in, IEA
- SLC25A53 (solute carrier family 25 member 53): involved in, IEA

Further genes annotated to more specific terms (1):
SLC25A51

GO term: NAD transmembrane transport
The process in which a nicotinamide adenine dinucleotide is transported across a membrane; transport may be of either the oxidized form, NAD, or the reduced form, NADH.
Identifier: GO:0035352
Synonyms: NAD membrane transport
Parent terms: is a NAD transport; is a purine-containing compound transmembrane transport; is a nucleotide transmembrane transport
Child terms with annotated genes: mitochondrial NAD transmembrane transport (1)
